# Crouzon syndrome

Organism: Homo sapiens
Source: Enrichr library Rare Diseases GeneRIF ARCHS4 Predictions
Set type: genes associated with a disease
Resource: https://www.ncbi.nlm.nih.gov/gene/about-generif

Genes (200):
ABL1, ADAMTS7, ADGRA2, ADGRL2, AHCY, AMOTL1, ANKRD52, AP3D1, ARHGAP35, ARHGEF17, ATN1, B4GALT2, BCAR1, CAD, CARM1, CBX1, CBX2, CCAR2, CD276, CDC25A, CDC42BPB, CDK16, CHD4, CHERP, CKAP4,
CKAP5, CLIC4, CNOT12, COL16A1, COL4A5, COL5A1, COL5A2, CSNK1E, CTB-50L17.10, CTNNA1, DAB2IP, DAG1, DBN1, DDB1, DOCK1, DYNC1H1, EEF2, EFEMP2, EIF3B, EIF3C, EIF4G1, EPB41L2, EPHB4, ERF, EVC,
EXT1, FAM168B, FBXL19, FERMT2, FGD1, FGFR1, FKBP10, FOXM1, FSCN1, FSTL1, FUBP3, FUS, FZD2, FZD7, GANAB, GAS1, GCN1, GLI2, GPC1, GPR107, GTF2I, GTF3C1, HCFC1, HDLBP, HNRNPAB,
HNRNPL, HNRNPU, HNRNPUL1, HUWE1, ICMT, IGF2BP1, ILF3, INCENP, IPO5, IPO7, KANK2, KDM1A, KHSRP, KIF1C, KIF7, KIRREL1, KPNB1, LAMB1, LAMB2, LAMC1, LARP1, LLGL1, LMNB2, LRP6, LRRC59,
LZTS2, MAP4, MARVELD1, MCM4, MEGF8, MLLT1, MPRIP, MRC2, MTA1, MYBBP1A, MYH10, NACC1, NDST1, NEO1, NFATC4, NFE2L1, NID1, NLGN2, NOMO1, NONO, NSD2, NT5DC2, NUP205, NXN, PARP1,
PARVA, PCOLCE, PFAS, PHF13, PIK3R2, PIP5K1A, PLCG1, PLOD1, PLXNA1, POFUT2, PPP5C, PPRC1, PRKDC, PRPF8, PRRC2A, PRRC2B, PTBP1, PTK7, PTMS, PTPRS, PXDN, RAD23B, RAI14, RANGAP1, RBM15B,
RCC2, RCN1, SCARF2, SEC61A1, SELENON, SENP3, SEPTIN10, SERBP1, SERPINH1, SF3B3, SH3BP4, SH3PXD2A, SH3PXD2B, SHC1, SKI, SLC12A4, SLC4A2, SMARCA4, SMARCD1, SMO, SMPD4, SPINDOC, SSRP1, STK25, SYDE1,
TBC1D16, TCF3, TEAD1, TEAD2, TEAD3, TEAD4, TICRR, TJP1, TNPO2, TRIM28, TRIO, TRIP6, TSPAN9, U2AF2, UBA1, UBE2S, UBFD1, USP5, VCP, WDR5, WWC2, YAP1, ZBTB12, ZC3H7B, ZFYVE9
